oxidoreductase activity, acting on paired donors, with incorporation or reduction of molecular oxygen, reduced iron-sulfur protein as one donor, and incorporation of one atom of oxygen
Macaca mulatta, Gene Ontology annotations

Catalysis of an oxidation-reduction (redox) reaction in which hydrogen or electrons are transferred from reduced iron-sulfur protein and one other donor, and one atom of oxygen is incorporated into one donor.

Identifier: GO:0016713
Synonyms: oxidoreductase activity, acting on paired donors, with incorporation or reduction of molecular oxygen, reduced iron-sulphur protein as one donor, and incorporation of one atom of oxygen
Parent terms: is a monooxygenase activity; is a oxidoreductase activity, acting on paired donors, with incorporation or reduction of molecular oxygen
Child terms with annotated genes: calcidiol 1-monooxygenase activity (1); steroid 11-beta-monooxygenase activity (2); cholesterol monooxygenase (side-chain-cleaving) activity (1); alkane 1-monooxygenase activity (3); cholestanetetraol 26-dehydrogenase activity (1); corticosterone 18-monooxygenase activity (2); 4-hydroxy-3-all-trans-polyprenylbenzoate oxygenase activity (1); 2-methoxy-6-polyprenolphenol 4-hydroxylase activity (1)
Aspect: molecular function
Evidence codes: IEA electronic annotation

Genes annotated directly (1):
- CYP11A1 (cytochrome P450 family 11 subfamily A member 1): enables, IEA

Further genes annotated to more specific terms (8):
COQ6, CYP11B1, CYP11B2, CYP27A1, CYP27B1, CYP4A11, CYP4A45, CYP4F11
